Organism: Bos taurus
Source: Gene Ontology annotations
Aspect: biological process
Evidence codes: IEA electronic annotation; ISS sequence or structural similarity

Genes annotated directly (3):
- EFNB3 (ephrin B3): involved in, IEA
- GDI1 (GDP dissociation inhibitor 1): involved in, ISS
- LRP4 (LDL receptor related protein 4): involved in, IEA

Further genes annotated to more specific terms (8):
- MAP2 (microtubule associated protein 2)
- RTN4 (reticulon 4)
- SEMA3G (semaphorin 3G)
- MT3 (metallothionein 3)
- PTPRS (protein tyrosine phosphatase receptor type S)
- EPHA7 (EPH receptor A7)
- DIP2B (disco interacting protein 2 homolog B)
- CDKL3 (cyclin dependent kinase like 3)

GO term: negative regulation of axonogenesis
Any process that stops, prevents, or reduces the frequency, rate or extent of axonogenesis.
Identifier: GO:0050771
Synonyms: down regulation of axonogenesis; down-regulation of axonogenesis; downregulation of axonogenesis
Parent terms: is a negative regulation of neuron projection development; is a negative regulation of neurogenesis; is a regulation of axonogenesis
Regulates: negatively regulates axonogenesis
Child terms with annotated genes: negative regulation of axon extension (7); negative regulation of collateral sprouting (2)
